# Acebutolol Action Pathway

Organism: Homo sapiens
Source: SMPDB, Enrichment Map gene sets

Genes (47):
- ABCC8 (ATP binding cassette subfamily C member 8)
- ABCC9 (ATP binding cassette subfamily C member 9)
- ADRB1 (adrenoceptor beta 1)
- ALG10B (ALG10 alpha-1,2-glucosyltransferase B)
- ATP1A1 (ATPase Na+/K+ transporting subunit alpha 1)
- ATP1A2 (ATPase Na+/K+ transporting subunit alpha 2)
- ATP1A3 (ATPase Na+/K+ transporting subunit alpha 3)
- ATP1A4 (ATPase Na+/K+ transporting subunit alpha 4)
- ATP1B1 (ATPase Na+/K+ transporting subunit beta 1)
- ATP1B2 (ATPase Na+/K+ transporting subunit beta 2)
- ATP1B3 (ATPase Na+/K+ transporting subunit beta 3)
- ATP1B4 (ATPase Na+/K+ transporting family member beta 4)
- ATP2A2 (ATPase sarcoplasmic/endoplasmic reticulum Ca2+ transporting 2)
- CACNA1C (calcium voltage-gated channel subunit alpha1 C)
- CACNA1G (calcium voltage-gated channel subunit alpha1 G)
- CACNA1H (calcium voltage-gated channel subunit alpha1 H)
- CACNA2D2 (calcium voltage-gated channel auxiliary subunit alpha2delta 2)
- CACNB1 (calcium voltage-gated channel auxiliary subunit beta 1)
- CHRM2 (cholinergic receptor muscarinic 2)
- DLG1 (discs large MAGUK scaffold protein 1)
- FXYD2 (FXYD domain containing ion transport regulator 2)
- HCN4 (hyperpolarization activated cyclic nucleotide gated potassium channel 4)
- KCNA5 (potassium voltage-gated channel subfamily A member 5)
- KCND3 (potassium voltage-gated channel subfamily D member 3)
- KCNE1 (potassium voltage-gated channel subfamily E regulatory subunit 1)
- KCNE2 (potassium voltage-gated channel subfamily E regulatory subunit 2)
- KCNH2 (potassium voltage-gated channel subfamily H member 2)
- KCNIP2 (potassium voltage-gated channel interacting protein 2)
- KCNJ11 (potassium inwardly rectifying channel subfamily J member 11)
- KCNJ2 (potassium inwardly rectifying channel subfamily J member 2)
- KCNJ3 (potassium inwardly rectifying channel subfamily J member 3)
- KCNJ4 (potassium inwardly rectifying channel subfamily J member 4)
- KCNJ5 (potassium inwardly rectifying channel subfamily J member 5)
- KCNJ8 (potassium inwardly rectifying channel subfamily J member 8)
- KCNK1 (potassium two pore domain channel subfamily K member 1)
- KCNQ1 (potassium voltage-gated channel subfamily Q member 1)
- PLN (phospholamban)
- PRKACA (protein kinase cAMP-activated catalytic subunit alpha)
- PRKAR1A (protein kinase cAMP-dependent type I regulatory subunit alpha)
- RYR2 (ryanodine receptor 2)
- SCN5A (sodium voltage-gated channel alpha subunit 5)
- SLC8A1 (solute carrier family 8 member A1)
- SNTA1 (syntrophin alpha 1)
- SNTB1 (syntrophin beta 1)
- SNTB2 (syntrophin beta 2)
- TPM1 (tropomyosin 1)
- TPM2 (tropomyosin 2)

Identifier: SMP0000296
